Disease: leukoencephalopathy with vanishing white matter 2
Species: Mus musculus
Database: Alliance of Genome Resources disease annotations
Description: A leukoencephalopathy with vanishing white matter that has material basis in homozygous or compound heterozygous mutation in the EIF2B2 gene on chromosome 14q24.
Identifier: DOID:0070373
Synonyms: VWM2
Parent terms: is a leukoencephalopathy with vanishing white matter
Evidence codes: IEA electronic annotation

Associated genes (1):
- Eif2b2 (eukaryotic translation initiation factor 2B, subunit 2 beta): implicated via orthology, IEA based on EIF2B2 (Hsa)
